Organism: Schizosaccharomyces pombe
Source: PomBase single-locus phenotype annotations

Genes whose perturbation gives this phenotype (23):
- ctp1 (CtIP family endonuclease): ctp1-deltaN60 (partial_amino_acid_deletion, Not assayed or wild type, cell growth assay) PMID:25580577; ctp1-2TA (amino_acid_mutation, Not assayed or wild type, cell growth assay) PMID:19804756; ctp1-3TA (amino_acid_mutation, Not assayed or wild type, cell growth assay) PMID:19804756; 5 more
- eng1 (cell septum surface endo-1,3-beta-glucanase Eng1): eng1delta (deletion, cell growth assay) PMID:40402811
- fep1 (Fe-sensing transcription factor Fep1): fep1-M359 (partial_amino_acid_deletion, Not assayed or wild type, cell growth assay) PMID:15866870; fep1delta (deletion, cell growth assay) PMID:11956219; fep1delta (deletion, cell growth assay) PMID:15866870; 2 more
- gcn5 (SAGA complex histone acetyltransferase catalytic subunit Gcn5): gcn5delta (deletion, cell growth assay) PMID:38718864
- hhp1 (serine/threonine protein kinase (CK1 family) Hhp1): hhp1delta (deletion, cell growth assay) PMID:20519959
- hob1 (BAR adaptor protein Hob1): hob1delta (deletion, microscopy) PMID:12569356; hob1delta (deletion, cell growth assay) PMID:17671430
- htb1 (histone H2B Htb1): htb1-G52D (amino_acid_mutation, Not assayed or wild type, cell growth assay) PMID:40402811; htb1-G52D (amino_acid_mutation, Not assayed or wild type, cell growth assay) PMID:38718864; htb1-G103W (amino_acid_mutation, Not assayed or wild type, cell growth assay) PMID:38718864; 18 more
- hus1 (checkpoint clamp complex protein Hus1): hus1delta (deletion, cell growth assay) PMID:23677513
- mst1 (histone acetyltransferase, KAT5 family Mst1): mst1-L344S (amino_acid_mutation, Not assayed or wild type, cell growth assay) PMID:33723569
- nbs1 (Mre11 complex BRCT domain subunit Nbs1): nbs1-R27A (amino_acid_mutation, Not assayed or wild type, cell growth assay) PMID:19804756; nbs1delta (deletion, cell growth assay) PMID:19804756; nbs1-FHA/BRCT1-delta (partial_amino_acid_deletion, Not assayed or wild type, cell growth assay) PMID:19804756
- nhe1 (plasma membrane/prospore membrane sodium ion/proton antiporter Nhe1/Sod2): nhe1delta (deletion, cell growth assay) PMID:25793410
- pku80 (Ku domain protein Pku80): pku80delta (deletion, cell growth assay) PMID:17671430
- pmt3 (small ubiquitin-like modifier pmt3): pmt3delta (deletion, cell growth assay) PMID:41330900
- ppc1 (phosphopantothenate-cysteine ligase): ppc1-537 (amino_acid_mutation, Not assayed or wild type, cell growth assay) PMID:23091701
- rad24 (14-3-3 protein Rad24): rad24delta (deletion, cell growth assay) PMID:25793410
- rad3 (ATR checkpoint kinase Rad3): rad3delta (deletion, cell growth assay) PMID:38718864; rad3delta (deletion, cell growth assay) PMID:25793410
- rad51 (RecA family recombinase RAD51): rad51delta (deletion, cell growth assay) PMID:21852501
- rad9 (checkpoint clamp complex protein Rad9): rad9delta (deletion, Chromatin immunoprecipitation experiment) PMID:23677513
- sam1 (S-adenosylmethionine synthetase): sam1-1 (amino_acid_mutation, Not assayed or wild type, cell growth assay) PMID:30240645
- shf1 (histone H2B-K119 ubiquitin ligase complex (HULC) subunit Shf1): shf1delta (deletion, cell growth assay) PMID:38718864
- SPOM_SPBC887.17 (transmembrane transporter): SPBC887.17delta (deletion, cell growth assay) PMID:40402811
- xlf1 (XRCC4-like factor xlf1): xlf1+ (wild_type, Overexpression, cell growth assay) PMID:25533340
- yta12 (m-AAA protease Yta12): yta12delta (deletion, cell growth assay) PMID:21354177

Phenotype: sensitive to phleomycin
A phenotype observed in the vegetative growth phase of the life cycle in which cells show increased sensitivity phleomycin. Cells stop growing (and may die) at a concentration of phleomycin that allows wild type cells to grow.
Identifier: FYPO:0002344
Synonyms: hypersensitive to phleomycin; sensitive to phleomycin during vegetative growth
Parent terms: is a sensitive to DNA damaging agents
